Gene list: lymph node inflammation
Species: Mus musculus (genes given as human orthologs)
Database: Harmonizome dataset MPO Gene-Phenotype Associations
Link: http://www.informatics.jax.org/searches/Phat.cgi?id=MP:0003865
Set type: phenotype
Association: gene-phenotype associations from phenotyping studies of knockout mice
Measurement: association by various assays depending on phenotype

Genes (8):
- POLB (DNA polymerase beta)
- HR (HR lysine demethylase and nuclear receptor corepressor)
- CTSV (cathepsin V)
- FOXP3 (forkhead box P3)
- PRF1 (perforin 1)
- TGFB1 (transforming growth factor beta 1)
- TIPE2 (TNF alpha induced protein 8 like 2)
- SHARPIN (SHANK associated RH domain interactor)
